Organism: Homo sapiens
Source: miEAA, GO Annotations indirect mature

microRNAs (14):
- hsa-miR-27a-3p
- hsa-miR-135b-3p
- hsa-miR-203a-3p
- hsa-miR-26b-5p
- hsa-miR-4438
- hsa-miR-27b-3p
- hsa-miR-5680
- hsa-miR-3674
- hsa-miR-6806-5p
- hsa-miR-92b-3p
- hsa-miR-4478
- hsa-miR-92a-3p
- hsa-miR-3929
- hsa-miR-222-3p

microRNA set: negative regulation of hydrogen peroxide-induced neuron intrinsic apoptotic signaling pathway (GO:1903384)
